Organism: Schizosaccharomyces pombe
Source: PomBase single-locus phenotype annotations

Genes whose perturbation gives this phenotype (12):
- ssb1 (DNA replication factor A subunit Ssb1): ssb1-R339H (amino_acid_mutation, Not assayed or wild type, microscopy) PMID:10888871
- cdc2 (cyclin-dependent protein kinase Cdk1/Cdc2): cdc2-M26 (amino_acid_mutation, Not assayed or wild type, microscopy) PMID:10888871
- ste13 (DExD/H-box ATP-dependent RNA helicase DHH1): ste13delta (deletion, microscopy) PMID:41298081
- cdc22 (ribonucleoside reductase large subunit Cdc22): cdc22-M45 (unknown, Not assayed or wild type, microscopy) PMID:10888871
- ubi4 (ubiquitin): ubi4-H45 (amino_acid_mutation, Not assayed or wild type, microscopy) PMID:10623474
- pol1 (DNA-directed DNA polymerase alpha catalytic subunit POL1): pol1-1 (unknown, Not assayed or wild type, microscopy) PMID:10888871
- mei2 (RNA-binding protein Mei2): mei2-33 (amino_acid_mutation, Not assayed or wild type, microscopy) PMID:7520368; mei2-NES (fusion_or_chimera, Not assayed or wild type, microscopy) PMID:41298081
- cdc1 (DNA-directed DNA polymerase delta subunit Cdc1): cdc1-7 (unknown, Not assayed or wild type, microscopy) PMID:10888871
- sme2 (ncRNA): sme2delta (deletion, microscopy) PMID:7520368; sme2delta (deletion, microscopy) PMID:11818066
- cdc10 (DNA-binding transcription factor, MBF transcription factor complex subunit Cdc10): cdc10-V50 (amino_acid_mutation, Not assayed or wild type, microscopy) PMID:10888871
- cdc20 (DNA polymerase epsilon catalytic subunit Cdc20): cdc20-M10 (unknown, Not assayed or wild type, microscopy) PMID:10888871
- mat2-Pi (silenced P-specific polypeptide Pi): mei1-B102 (unknown, Not assayed or wild type, microscopy) PMID:10855500

Further genes annotated to more specific terms (6):
- cdc13 (G2/M B-type cyclin Cdc13)
- cdc25 (protein tyrosine phosphatase Cdc25)
- mei4 (DNA-binding forkhead transcription factor, meiotic Mei4)
- mes1 (protein Mes1)
- rec8 (meiotic cohesin complex kleisin subunit Rec8)
- slp1 (ubiquitin ligase Slp1)

Phenotype: abolished meiosis
A cellular process phenotype in which one or both meiotic nuclear division(s) does not occur.
Identifier: FYPO:0000474
Synonyms: abolished meiotic nuclear division; absent meiosis; meiosis abolished
Parent terms: is a abnormal meiosis
Child terms with annotated genes: abolished meiosis I (4); abolished meiosis II (6)
